Alveolar pneumocyte Type I, Lung
Mus musculus, CellMarker 2.0

Papers: Transcriptional control of lung alveolar type 1 cell development and maintenance by NK homeobox 2-1. Proceedings of the National Academy of Sciences of the United States of America 2019 (PMID 31548395) | Inflammatory Signals Induce AT2 Cell-Derived Damage-Associated Transient Progenitors that Mediate Alveolar Regeneration. Cell stem cell 2020 (PMID 32750316) | An unsupervised method for physical cell interaction profiling of complex tissues. Nature methods 2021 (PMID 34253926)
Tissue: Lung
Condition: normal

Marker genes (4):
- Sftpc (surfactant associated protein C): experiment (PMID 34253926)
- Pdpn (podoplanin): experiment (PMID 32750316)
- Ager (advanced glycosylation end product-specific receptor): reported as RAGE; experiment (PMID 31548395)
- Hopx (HOP homeobox): experiment (PMID 31548395)
